Organism: Schizosaccharomyces pombe
Source: Gene Ontology annotations
Aspect: molecular function
Evidence codes: IBA biological aspect of ancestor; IEA electronic annotation

Genes annotated directly (2):
- met7: enables, IEA; IBA
- fol3: enables, IEA; IBA

GO term: tetrahydrofolylpolyglutamate synthase activity
Catalysis of the reaction: ATP + tetrahydrofolyl-(Glu)(n) + L-glutamate = ADP + phosphate + tetrahydrofolyl-(Glu)(n+1).
Identifier: GO:0004326
Synonyms: folylpolyglutamate synthase activity
Parent terms: is a acid-amino acid ligase activity
